Phenotype: clustering of voltage-gated calcium channels
Species: Danio rerio
Database: ZFIN single-gene phenotypes, by affected structure or process
Description: The process in which voltage-gated calcium channels become localized together in high densities.
Identifier: GO:0070073
Synonyms: clustering of voltage gated calcium channels; clustering of voltage-dependent calcium channels; voltage-gated calcium channel clustering
Parent terms: is a neuronal ion channel clustering
Aspect: biological process

Genes whose perturbation gives this phenotype (2):
- ctbp2l (C-terminal binding protein 2, like): (decreased process quality) WT + MO2-ctbp2l ZDB-PUB-110316-35
- ndrg4 (NDRG family member 4): (decreased process quality) vu234Tg + MO2-ndrg4 ZDB-PUB-161203-13
